Organism: Mus musculus
Source: Alliance of Genome Resources disease annotations
Evidence codes: IEA electronic annotation

Associated genes (1):
- Six1 (sine oculis-related homeobox 1): implicated via orthology, IEA based on SIX1 (Hsa)

Disease: branchiootic syndrome 3
A branchiootic syndrome that has material basis in heterozygous mutation in the SIX1 gene on chromosome 14q23.
Identifier: DOID:0061210
Synonyms: BOS3; BO Syndrome 3
Parent terms: is a autosomal dominant disease; is a branchiootic syndrome
